Organism: Homo sapiens
Source: Probes & Drugs

Targets (8):
- CYP3A4 (cytochrome P450 family 3 subfamily A member 4): biochemical pActivity 6.0
- KMT2A (lysine methyltransferase 2A): biochemical pActivity 4.95
- MAPT (microtubule associated protein tau): biochemical pActivity 5.3
- MEN1 (menin 1): biochemical pActivity 4.95
- NPY1R (neuropeptide Y receptor Y1): biochemical pActivity 7.32
- NPY2R (neuropeptide Y receptor Y2): biochemical pActivity 5.0
- TP53 (tumor protein p53): biochemical pActivity 5.5
- TSHR (thyroid stimulating hormone receptor): biochemical pActivity 4.5

Compound: PD 160170
